Organism: Homo sapiens
Source: Harmonizome dataset GO Biological Process Annotations 2023
Set type: biological process
Association: gene-biological process associations from curated gene annotations
Measurement: association by literature curation

Genes (1):
FOXD1

Gene list: renal capsule development
The process whose specific outcome is the progression of the renal capsule over time, from its formation to the mature structure. The renal capsule is the tough fibrous layer surrounding the kidney, covered in a thick layer of perinephric adipose tissue. It provides some protection from trauma and damage. During development, it comprises a single layer of flattened cells that lie just above the cortical stroma and the condensed mesenchyme of the nephrogenic zone. It is in this region that the early stages of nephron induction and formation of new generations ureteric bud branches occur, as the kidney expands. (Gene Ontology, GO_0072127)
Link: http://amigo.geneontology.org/amigo/term/GO_0072127
